# purine nucleotide biosynthetic process

Organism: Gallus gallus
Source: Gene Ontology annotations
Aspect: biological process
Evidence codes: IBA biological aspect of ancestor; IEA electronic annotation; ISS sequence or structural similarity

The chemical reactions and pathways resulting in the formation of a purine nucleotide, a compound consisting of nucleoside (a purine base linked to a deoxyribose or ribose sugar) esterified with a phosphate group at either the 3' or 5'-hydroxyl group of the sugar.

Genes annotated directly (2):
- HPRT1 (hypoxanthine phosphoribosyltransferase 1): involved in, ISS
- PRPS2 (phosphoribosyl pyrophosphate synthetase 2): involved in, ISS; IEA

Genes annotated directly: involved in, IEA (8):
ADSS1, ADSS2, ATIC, GMPS, IMPDH2, MTHFD1, PAICS, SLC4A7

Genes annotated directly: involved in, IBA (5):
GART GARTL PPAT PRPSAP1 PRPSAP2

Further genes annotated to more specific terms (88):
NME3, AK2, QPRT, PAPSS2, AMPD1, AMPD3, ATP5G1, LOC107055115, MT-ATP8, KMO, ADCY1, ADCY8, LOC431640, COX11, GUCY2C, NPPA, GUCY2D, NME8, ADA, NMNAT1, ATP5G3, DCK2, NAPRT, ATP5I, ATP5E,
NME7, ATP5G2, FAM210B, MTNAP1, GUCY1B4, GUCY1B3, ATP5PB, APRTL, NMNAT3, ADSL, AMPD2, NADSYN1, ASPDH, CKB, LOC769866, ADCY9, AK1, ADCY6, ATP5J2, ATP5O, NUDT2, ATP5J, ATP5B, KYNU, NME2,
ATP5F1AZ, NAMPTP1, ATP5D, HAAO, TK2, A0A8V1ACL2, ADCY2, NPPC, GUCY1A3, GUCY1A2, NME1, ADCY5, A0A8V0Z941, ADCY3, ADCY7, AFMID, STOML2, NMRK2, AK4, PAPSS1, ATP5C1, DCK, NADK, MT-ATP6, ATP5L,
APRT, NPR2, ATP5F1AW, ATP5H, IDO2, PNP, ADK, AK3, NME6, DGUOK, NME5, NADK2, NMNAT2

Identifier: GO:0006164
Synonyms: purine nucleotide anabolism; purine nucleotide biosynthesis; purine nucleotide formation; purine nucleotide synthesis
Parent terms: is a purine nucleotide metabolic process; is a nucleotide biosynthetic process; is a purine-containing compound biosynthetic process
Child terms with annotated genes: NADP+ biosynthetic process (4); purine ribonucleotide biosynthetic process (77); purine deoxyribonucleotide biosynthetic process (6); NAD+ biosynthetic process (15); purine nucleotide salvage (17)
